Organism: Homo sapiens
Source: MSigDB 2026.2.Hs, KEGG legacy pathways

Members (40):
ACACA, ACACB, ACAT1, ACAT2, ACOT12, ACSS1, ACSS2, ACYP1, ACYP2, AKR1B1, ALDH1B1, ALDH2, ALDH3A2, ALDH7A1, ALDH9A1, DLAT, DLD, GLO1, GRHPR, HAGH, HAGHL, LDHA, LDHAL6A, LDHAL6B, LDHB,
LDHC, LDHD, MDH1, MDH2, ME1, ME2, ME3, PC, PCK1, PCK2, PDHA1, PDHA2, PDHB, PKLR, PKM

Set: KEGG_PYRUVATE_METABOLISM
Pyruvate metabolism
Exact source: hsa00620
